Factor: GATAD1 (GATA zinc finger domain containing 1)
Organism: Homo sapiens
Source: ChIP-Atlas target genes
Method: ChIP-seq peaks within 1 kb of the transcription start site, averaged over public experiments; at most 1,000 genes are listed

Genes ranked by mean peak score (1000):
NAGPA, SUMF1, NDUFS3, KBTBD4, EIF2D, NPAS4, GPATCH3, RBBP5, NDUFAF1, GATB, TRIP4, ALG10B, LAMP1, NDUFS7, COMMD9, ZC3HC1, ITGB3BP, EFCAB7, ALG10, GATAD1, USP30, SSBP1, TRMT1, NUF2, PPWD1,
CENPK, CWC25, NOL8, CENPP, MAPKAPK5, RRP15, RBM42, NME1-NME2, NME1, EIF3F, RPTOR, CCDC59, EIF1AD, BANF1, IPO11, MTRNR2L8, TMEM208, FBXL9P, UBE3B, SF3A3, NUP107, WDR24, TBL3, COX16, SMG8,
GTF3C5, ZNF165, TFPT, PRPF31, GBA1, MRM3, GLOD4, SUPV3L1, FANCD2, RTTN, TACO1, JRK, MRPS31, MTIF2, VPS33A, MED6, WASHC5, NSMCE2, PEX3, ADAT2, MED24, ATG14, SFSWAP, MRPL44, MTBP,
MRPL13, ZNF830, CCT6B, WASHC2A, MCOLN1, UQCC6, BLOC1S1, VPS50, HEPACAM2, YJU2, WASHC2C, COMMD2, WDR36, TSFM, TRMO, RBM19, TRIAP1, MAGOHB, NOC4L, DDX51, NUP155, INTS12, GSTCD, EMC4, UQCC4,
MED23, HEXA, KLHL12, ALKBH3, DNAJC11, WDR70, KCTD5, KLHL20, KLHDC4, SSNA1, ANAPC2, TEFM, MAGOH, TOP3B, RBM28, RPS7, STX16, MRPL21, IGHMBP2, ZNF408, ARHGAP1, ZNF205, SRSF11, LRRC40, COMMD4,
FAM149B1, ECD, STOML2, TRMT44, ACOX3, SUPT7L, SLC4A1AP, GALK2, COPS2, TOMM22, MRPL55, GTF2H3, EIF2B1, TMEM101, FRA10AC1, SPTLC1, SEC22B, C8orf33, NAT10, POLR2J3, TSR3, GNPTG, TMEM41A, CDK5RAP1, GTF3C3,
TMEM242, ISY1-RAB43, ISY1, GET3, KRR1, WDR53, STX18, FBXO45, RARS1, AP3S2, TUT1, DCP1A, DNTTIP2, VPS25, AQR, BABAM1, POMZP3, HAX1, NCAPH2, LMF2, TAS1R1, NOL9, NUP214, POLR2J, CWF19L1,
MRPL39, TIMM22, TATDN3, NSL1, PHF5A, COMMD1, CCT4, ACO2, RPS20, FAF1, C12orf43, BRF2, CCAR2, EDC3, FCF1, AREL1, PCID2, CUL4A, CLCN7, ZKSCAN4, DHX33, OPA1, COPS4, ZNF721, PIGG,
C19orf53, STEEP1, MTRNR2L2, AARS2, MAP3K7, TTC4, RNF166, CTU2, SCNM1, LYSMD1, SMN2, SMN1, APTX, CRBN, RFXANK, BORCS8, VPS52, RPS18, ERCC5, BMS1, RPS6KB2, SF3B6, FAM228B, NUFIP1, GPALPP1,
ZBTB45, SLC39A3, POLR2K, ATAD5, LSG1, DPP9, CPSF1, ZCCHC4, CENPW, CDKAL1, NOL10, EFTUD2, DNAAF19, NOP16, HIGD2A, SPNS1, TFIP11, SEC13, ZMAT2, NUP54, NSA2, GFM2, ZNF576, IRGQ, RAD54L2,
CLPTM1L, VPS11, OXNAD1, DPH3, PSMD3, DUS2, DDX28, TTC1, MUL1, NMNAT1, MRPS15, LZIC, ZNF23, CCDC86, COPS8, AAR2, ZNF268, RPL29, MRPL16, NDUFV1, MRPL3, RPL26L1, MMUT, CENPQ, ZNF212,
PIGL, ERAL1, IPO4, POLR1H, PAK1IP1, C6orf52, DDX19A, SUGCT, MPLKIP, NDUFB3, HYCC2, XAB2, RTF2, GFM1, MNAT1, PSMB7, UBE4A, AASDH, MRPS18C, HELQ, MRPL4, WDR11, FBXW9, ZSCAN22, MITD1,
TMEM222, STYXL1, TRMT61B, NXT2, FAM162A, MIX23, PPIP5K2, GIN1, COPS7B, BRMS1, ATG7, RANBP6, POLR3F, DZANK1, DDX46, SLC33A1, HEMK1, KAT5, HNRNPA1L2, IFT56, PUM3, MRPS23, RLF, MCAT, GRN,
DHX40, TOMM6, LDAH, SNRPC, PPIL4, TRUB1, DMAP1, PLEKHM3, OAZ3, MRPL9, CACTIN, ASB6, RPS28, NDUFA7, NOL12, VMA12, SAP30BP, RECQL5, POLDIP2, MRPS17, ZFPL1, CDCA5, TSLIG2, FASTKD2, PIK3R4,
DCAF10, PDCD7, SNRPB2, RANBP2, RAD51AP1, MRPL45, FERRY3, GOSR1, PSMB2, AURKAIP1, THOC1, KAT8, CWF19L2, VAC14, TSLIG3B, ABT1, NEURL2, CTSA, PKN2, CMTR1, EXOSC9, ADPGK, TSR2, PRRG2, NOSIP,
IQSEC3, ZNF17, GOLGA3, RRM1, UTP25, DRG2, MARCHF8, RFC4, IDH3B, HAGH, FAHD1, THUMPD1, RPL9, LIAS, BRAP, ACAD10, RBM48, PEX1, PMPCA, HSPBP1, ENTR1, MRPS16, POLR2C, BDP1, SRRD,
RTEL1, HPS4, C1D, ANAPC5, REXO4, NDUFA10, PPP2R3B, MRPL10, LRRC46, NDUFB6, KDM4D, CWC15, ZNF26, RAD18, PELP1, RUVBL1, BIRC5, TIMM23, ZNG1A, PISD, CAAP1, XPC, LSM3, UTP15, ANKRA2,
CCDC43, MRPL27, EME1, DHDDS, TRUB2, COQ4, ZNF383, DDX41, SF3B5, NDUFB7, NUP153, INTS1, RPL6, SNF8, TSN, KDM5A, CCDC77, NCBP2AS2, NCBP2, TMEM183A, ZC3H3, GTPBP10, FBXW2, RIMOC1, SLC35E1,
CHMP1B, SSU72, PINX1, GHITM, UQCC1, NOL7, ATF6, SMU1, TUBGCP6, SETD3, CCNK, METTL2B, NDUFAF5, ESF1, TMEM203, NDOR1, ZC3H18, SNRPD3, LRRC59, GUCD1, TSPAN10, NPLOC4, MED9, HEATR1, PHAX,
ZNF2, RPL37, YIPF2, TIMM29, AP5Z1, ZCCHC9, ATXN1L, DDX18, WDR18, NR1H2, ATAD3B, ZNG1B, AP2B1, XKR7, PSMB6, WDR74, SLC24A1, INTS14, TRMT10C, TAMM41, MTOR, RPL24, ZDHHC6, VTI1A, ATG16L1,
NDUFAB1, SREK1IP1, SART1, METTL18, CWC27, FIRRM, NDC80, METTL4, LAMTOR3, MED20, BYSL, FASTKD4, SLC25A53, TAF11, NUP133, TPP1, PFAS, NDUFA9, AKAP3, TBC1D19, MRPS35, MIS18A, PRPF18, PEPD, BNIP1,
MTHFSD, ADPRS, ZNRD2, ARL8B, MRPS22, MTMR2, ZSCAN25, UTP20, SAR1B, MFSD1, DNAJC2, MKS1, ZNF461, HBS1L, SNAP47, NDUFA2, JMJD4, IK, DNAJC19, METTL1, EEF1AKMT3, PSMF1, ZNF79, SNRPD1, SLX9,
WDR4, PPIG, DUS1L, TOP3A, SPRYD4, SMCR8, MRPS10, ZNF501, BET1, MTERF1, BBS1, NDUFA12, SMG7, CPPED1, SPC25, RNASEH1, SECISBP2, SNRNP200, ZC3H13, TOMM7, CFAP410, LAMTOR5, EIF3G, TSR1, SGSM2,
RPL23, GINS1, SNRPE, SLC35A3, EIF3H, GTF2H2C, USPL1, HMGB1, NUS1, FDXACB1, CCDC174, CFAP68, TRIM52, FAM156B, FAM156A, MFN2, CIAO3, LRRC47, QTRT2, PARG, CCDC191, MED4, MAP4K1, EIF3K, PHB2,
EEFSEC, BRIX1, TIMM21, FBXO15, ALG1, SLC30A6, FAM227B, DTWD1, ZSCAN30, ZNF846, GTF2B, POLR1F, WFDC3, DNTTIP1, MAP3K13, SRP68, VPS53, SNIP1, SMPD4, MZT2B, ANKS1A, RPS8, LRRC57, HAUS2, DPP8,
TRIM46, KRTCAP2, SURF6, NPHP1, LSM5, U2SURP, UBL5, ANKRD17, NR1H3, ACP2, THAP4, ATG4B, AAAS, ZNF263, ZMPSTE24, TTC31, CCDC142, RPUSD4, MED27, SIRAL1, MRPS34, EME2, API5, NOL11, MRPL20,
DDX1, LANCL2, TUFM, SH2B1, ZNG1E, ZNG1C, TRMU, PABIR1, XTBD1, UBQLN1, PSMD6, GTF2H2, TRAIP, PRCC, ARMC1, TIGD6, HMGXB3, EDC4, UTP3, SENP1, PFKM, PPAN-P2RY11, PPAN, GAR1, POLR2J2,
VCPKMT, TBC1D22A, PTPN11, CDK12, NFX1, GCDH, LARS2, DOHH, TTI1, RPRD1B, ZNG1F, ARID3B, LONP1, CATSPERD, RAD54L, PPT1, AP1G1, MRPL2, KLC4, METTL2A, ZNF668, ZNF646, VTA1, NMBR, DBF4B,
PSME3, WDR46, PFDN6, HINT3, TYW1B, PSD, RBM8A, MRPL53, BOD1L1, TOX4, RAB2B, NMT1, DCAKD, RMND1, CLN3, DCPH1, OGDH, GTF2H2C_2, TRAPPC2L, GALNS, ATP6V0D1, SF3B3, COG4, ATRIP, STK16,
GLB1L, BRPF1, TTC32, TAF13, ATP6V1G1, PHF7, BAP1, PGBD4, EMC7, RPUSD2, RFC1, TPRKB, KIF15, KIAA1143, VIRMA, LONP2, ABCC11, GPATCH1, GUF1, TMEM230, SMG5, PUS10, PSMD12, PEX13, FBXL18,
PARL, ZNF778, RPS13, ING4, TYW3, FAM135A, CRYZ, NOLC1, ATAD3A, SPTY2D1, KNTC1, TRMT2A, TBC1D23, RANBP1, CDK11A, SDAD1, NOC2L, ICE1, ZNF304, MRPL58, FKTN, CHEK1, C17orf75, NUP93, RPP14,
HTD2, NUP42, FAM133B, WHR1, DXO, ACAD9, PBK, MRPL1, SLC35F5, DYNLT2, ERMARD, WDR48, SCN11A, CCNT1, PALB2, DCTN5, GAN, RNPS1, MECR, LIN52, ALDH6A1, TRDMT1, RBM22, SRFBP1, ZBED8L,
TXN2, INTS5, DIABLO, C18orf21, ZFYVE26, SNRPB, MRPL12, MDN1, WDR75, PSMD1, PES1, SERP1, SCAF11, EIF2A, NHP2, CCNC, VPS37A, CNOT7, SKIC2, NELFE, INO80B, PSMC1, SLF1, KIAA0825, WDR83OS,
WDR83, RBM18, MRRF, SLC7A6OS, PRMT7, NECAP2, LTN1, TAF1C, MRPS18A, ELP3, DNAJB12, ZNF561, ZSCAN9, ADAR, LTO1, ZER1, RPL38, MRPL48, DMAC2, CCDC124, C10orf88, MPHOSPH10, MCEE, POLR3B, SDHAF3,
EXOSC3, EXOC2, MRPL40, HIRA, SLC35B1, UBXN1, NAF1, ERLEC1, ASB3, ATP6V1H, UNC50, DHX8, COA5, UMPS, POLQ, ITFG2, MRPS21, SLIRP, PGS1, ALKBH1, RWDD1, NAA20, PIGK, MRPS11, MRPL46,
CTNNBL1, NUDT1, MRM2, TBP, PSMB1, CDK11B, ANAPC10, ABCE1, PURB, MZT2A, CAPN10, ABCF2, TRMT5, SLC38A6, ZNF791, ZNF490, METTL9, TBCK, AIMP1, RPS26, COASY, CCT8, TOMM5, STAM2, SELENOH,
GTF2H4, LAS1L, TSSC4, MTMR9, TDG, OGFOD2, ELP5, CTDNEP1, TAF2, HAUS5, PPIL3, NIF3L1, COX10, SLC71A2, ERLIN2, SLC38A7, RFT1, SCFD2, UROD, HECTD3, PWP1, FBXL12, TRMT6, MCM8, SEC14L1,
NDUFC2-KCTD14, NDUFC2, ERGIC2, CBLL1, MED18, GINS3, GRWD1, RBSN, NOM1, GARS1, UCHL5, SYF2, RO60, LOC101928764, ZNF350, OSCAR, NKAP, NDUFA3, FEM1A, KBTBD6, SGO2, SLC71A3P, CDC23, ZNF426, RRP1,
DPY30, TMEM128, ABRAXAS2, SNAPC5, RPS21, NGDN, TMCO1, HTR5A, SRPRA, TVP23B, FAM204A, TUSC2, PRADC1, CCT7, ZNF530, COX7A2L, XPNPEP3, ST13, RRN3, RPS16, ZSCAN12, DVL2, USP8, ARFGAP1, GEMIN6,
TMEM258, FEN1, SDE2, CEP162, RFC3, DDX21, EEF1AKMT4-ECE2, EEF1AKMT4, ALG3, GOLGA1, ZGRF1, LARP7, SKIC8, PNO1, VMAC, NDUFA11, CCNA2, MTF2, DHX16, GEMIN7, RCE1, PRPF6, PPIL1, SNRPG, EEF1E1
